microRNA set: response to ozone
Species: Homo sapiens
Database: miEAA, miRPathDB GO Biological process mature

microRNAs (1):
hsa-miR-155-5p
